Organism: Drosophila melanogaster
Source: FlyEnrichr library Anatomy GeneRIF Predicted zscore
Set type: genes predicted for the term from their co-expression with genes already linked to it

Genes (9):
- AGO1 (Argonaute-1)
- aPKC (atypical protein kinase C)
- bi (bifid)
- dlg1 (discs large 1)
- EcR (Ecdysone receptor)
- emc (extra macrochaetae)
- Eph (Eph receptor tyrosine kinase)
- noc (no ocelli)
- Sema1a (Semaphorin 1a)

Set: nervous system
